# Hypochloremia (disorder)

Organism: Homo sapiens
Source: DisGeNET, all sources
Class: Disease or Syndrome

Score 0.1 to 0.3 (7):
- CLCNKA (chloride voltage-gated channel Ka)
- CLCNKB (chloride voltage-gated channel Kb)
- SLC26A3 (solute carrier family 26 member 3)
- KCNJ1 (potassium inwardly rectifying channel subfamily J member 1)
- SLC12A1 (solute carrier family 12 member 1)
- BSND (barttin CLCNK type accessory subunit beta)
- MAGED2 (MAGE family member D2)

UMLS: C0085680
